Disease: familial combined hyperlipidemia
Species: Drosophila melanogaster
Database: Alliance of Genome Resources disease annotations
Description: A type of familial lipid metabolism disorder characterized by a variable pattern of elevated plasma CHOLESTEROL and/or TRIGLYCERIDES. Multiple genes on different chromosomes may be involved, such as the major late transcription factor (UPSTREAM STIMULATORY FACTORS) on CHROMOSOME 1.
Identifier: DOID:13809
Synonyms: familial combined hyperlipidemias; familial multiple lipoprotein-type hyperlipidemia; FCHL; hyperbetalipoproteinemia with prebetalipoproteinemia; HYPERLIPIDEMIA, FAMILIAL COMBINED, LPL RELATED; mixed hyperlipidaemia
Parent terms: is a familial hyperlipidemia
Evidence codes: IEA electronic annotation

Associated genes (30):
- Alp5 (Alkaline phosphatase 5): marker via orthology, IEA based on ALPL (Hsa)
- Alp8 (Alkaline phosphatase 8): marker via orthology, IEA based on ALPL (Hsa)
- Toll-9 (Toll-9): marker via orthology, IEA based on TLR2 (Hsa), Tlr2 (Rno)
- CG13282 (uncharacterized protein): implicated via orthology, IEA based on LIPC (Hsa), LPL (Hsa)
- hts (hu li tai shao): implicated via orthology, IEA based on ADD1 (Hsa)
- Alp6 (Alkaline phosphatase 6): marker via orthology, IEA based on ALPL (Hsa)
- Tl (Toll): marker via orthology, IEA based on TLR2 (Hsa), TLR4 (Hsa), Tlr2 (Rno), Tlr4 (Rno)
- CG18641 (uncharacterized protein): implicated via orthology, IEA based on LIPC (Hsa), LPL (Hsa)
- CG10116 (uncharacterized protein): implicated via orthology, IEA based on LIPC (Hsa), LPL (Hsa)
- knk (knickkopf): marker via orthology, IEA based on THBD (Hsa)
- phu (phurba tashi): marker via orthology, IEA based on ALPL (Hsa)
- Alp11 (Alkaline phosphatase 11): marker via orthology, IEA based on ALPL (Hsa)
- Tehao (tehao): marker via orthology, IEA based on TLR2 (Hsa), TLR4 (Hsa), Tlr2 (Rno), Tlr4 (Rno)
- Alp7 (Alkaline phosphatase 7): marker via orthology, IEA based on ALPL (Hsa)
- Alp10 (Alkaline phosphatase 10): marker via orthology, IEA based on ALPL (Hsa)
- CG5162 (uncharacterized protein): implicated via orthology, IEA based on LIPC (Hsa), LPL (Hsa)
- Alp9 (Alkaline phosphatase 9): marker via orthology, IEA based on ALPL (Hsa)
- Alp12 (Alkaline phosphatase 12): marker via orthology, IEA based on ALPL (Hsa)
- CG34448 (uncharacterized protein): implicated via orthology, IEA based on LIPC (Hsa), LPL (Hsa)
- CG18258 (uncharacterized protein): implicated via orthology, IEA based on LIPC (Hsa), LPL (Hsa)
- CG34355 (uncharacterized protein): marker via orthology, IEA based on THBD (Hsa)
- Spn28Dc (Serpin 28Dc): marker via orthology, IEA based on SERPINE1 (Hsa)
- Hnf4 (Hepatocyte nuclear factor 4): implicated via orthology, IEA based on HNF4A (Hsa)
- CG6431 (uncharacterized protein): implicated via orthology, IEA based on LIPC (Hsa), LPL (Hsa)
- CG10163 (uncharacterized protein): implicated via orthology, IEA based on LIPC (Hsa), LPL (Hsa)
- Alp1 (Alkaline phosphatase 1): marker via orthology, IEA based on ALPL (Hsa)
- CG5665 (uncharacterized protein): implicated via orthology, IEA based on LIPC (Hsa), LPL (Hsa)
- Tollo (tollo): marker via orthology, IEA based on Tlr4 (Rno)
- Usf (Usf): implicated via orthology, IEA based on USF1 (Hsa)
- Alp2 (Alkaline phosphatase 2): marker via orthology, IEA based on ALPL (Hsa)
